Organism: Homo sapiens
Source: Harmonizome dataset GO Biological Process Annotations
Set type: biological process
Association: gene-biological process associations from curated gene annotations
Measurement: association by literature curation

Genes (3):
CXADR, GJA5, SCN5A

Set: av node cell to bundle of his cell communication
The process that mediates interactions between an AV node cell and its surroundings that contributes to the process of the AV node cell communicating with a bundle of His cell in cardiac conduction. Encompasses interactions such as signaling or attachment between one cell and another cell, between a cell and an extracellular matrix, or between a cell and any other aspect of its environment. (Gene Ontology, GO_0086067)
Link: http://amigo.geneontology.org/amigo/term/GO:0086067
